Gene signatures from one study
Organism: Mus musculus
Source: MSigDB 2026.2.Mm, chemical and genetic perturbations
Publication: Chesler EJ et al., PMID 15711545

Patterns of gene expression in the central nervous system are highly variable and heritable. This genetic variation among normal individuals leads to considerable structural, functional and behavioral differences. We devised a general approach to dissect genetic networks systematically across biological scale, from base pairs to behavior, using a reference population of recombinant inbred strains. We profiled gene expression using Affymetrix oligonucleotide arrays in the BXD recombinant inbred strains, for which we have extensive SNP and haplotype data. We integrated a complementary database comprising 25 years of legacy phenotypic data on these strains. Covariance among gene expression and pharmacological and behavioral traits is often highly significant, corroborates known functional relations and is often generated by common quantitative trait loci. We found that a small number of major-effect quantitative trait loci jointly modulated large sets of transcripts and classical neural phenotypes in patterns specific to each tissue. We developed new analytic and graph theoretical approaches to study shared genetic modulation of networks of traits using gene sets involved in neural synapse function as an example. We built these tools into an open web resource called WebQTL that can be used to test a broad array of hypotheses.

CHESLER_BRAIN_D6MIT150_QTL_CIS
Cis-regulatory QTLs (quantitative trait loci) found at the D6Mit150 region. Source: text on page 237.
6 genes: A2m, Apobec1, Itpr1, Phc1, Rho, Slc6a1

CHESLER_BRAIN_D6MIT150_QTL_TRANS
Neurologically relevant genes modulated in brain tissue by a trans-regulatory QTL (quantitative trait locus) near D6Mit150 marker. Source: text on page 235.
9 genes: Adra2b, Calm4, Chrng, Gad1, Htr4, Mapk1, Mapk6, Reln, Slc6a1

CHESLER_BRAIN_HIGHEST_EXPRESSION
Neurologically relevant transcripts with highest abundance fold range in brain tissue among mouse strains. Source: Table 1S.
43 genes: A4galt, Acsl4, Actb, Ankrd13c, Atp11a, Atp13a3, Bax, Bbln, Cadps, Csrp1, Dctn3, Dph2, Dynll2, Erdr1x, Fos, Glo1, Gnb1, Gria2, Hint1, Hnrnpa2b1, Kctd12, Kif5a, Kmt2e, Lin7c, Map2, Marchf7, Matr3, Mobp, Plp1, Ppid, Ppp1cb, Prkce, Psmb5, Rabac1, Scn1a, Snhg6, Sp3, Steep1, Strn3, Syt1, Uqcrb, Xist, Zranb2

CHESLER_BRAIN_HIGHEST_GENETIC_VARIANCE
Neurologically relevant transcripts with highest variance accounted for by mouse strain (genotype) differences. Source: Table 1S.
42 genes: Zfp125, Pdxdc1, Folh1, Npm1, Pam, Scg5, Cpsf2, Acaa1a, Bcl2a1a, Col4a1, Phlda1, Rpp14, Cap1, Map1b, Myoc, Zfp68, Pttg1, Erdr1x, Ighm, Thumpd1, Snhg11, Ackr1, Ocel1, Rgs19, Vps52, Aldh7a1, Mtif2, Tox4, Sc5d, Tulp3, Gm33887, Snhg6, Bcat2, Alad, Hjurp, Gnb1, Prdx2, Ccl21a, Kcnj9, Arln, 4833420G17Rik, Pstk

CHESLER_BRAIN_QTL_CIS
Best cis-regulated quantitative trait loci (QTLs) in the mouse genome which modulate transcription in brain tissue. Source: Table 2S: CIS REGULATED TRANSCRIPTS.
76 genes: Akap1, Ccl21a, Pdxdc1, Sc5d, Ncs1, Tox4, Krt12, Rfk, Abhd14a, Ackr1, Per3, Spg21, Pou2f1, Tubgcp4, Mapre1, Grk5, Mrpl48, Cd6, Ssbp4, Tcea1, Scg5, Ppdpf, Snhg11, Psmb5-ps, Sorl1, Cpsf2, Tpbg, 9030624G23Rik, Mtif2, Hjurp, Ighm, Bcat2, Rpp14, Myo7a, Snhg6, Pdpn, Ocel1, Pam, Eef1akmt1, Ccnd2, Folh1, Glo1, 4833420G17Rik, Ccnd1, Tulp3, Cop1, Tpm4, Kcnj9, Thumpd1, Usp38, Spock1, Cap1, Nphp1, Fam32a, Srp9, Pttg1, Vps52, Acaa1a, Serpina3n, Slc15a2, Kcnh1, Arln, Ociad1, Alad, Grin2b, Psmb6, Zfp68, Rgs16, Phlda1, Scoc, Prdx2, Dcaf8, Gnb1, Aldh7a1, Sspn, Aldh9a1

CHESLER_BRAIN_QTL_TRANS
Best trans-regulated quantitative trait loci (QTLs) in the mouse genome which modulate transcription in brain tissue. Source: Table 2S: TRANS REGULATED TRANSCRIPTS.
6 genes: Atf5, Cd59a, Myh9, Myoc, Pitpnb, Tspan5
